GO0090280 positive regulation of calcium ion import
Homo sapiens, miEAA, miRWalk GO mature

microRNAs (5):
- hsa-miR-26b-5p
- hsa-miR-16-5p
- hsa-miR-224-5p
- hsa-miR-7-5p
- hsa-miR-146b-3p
